Organism: Homo sapiens
Source: Enrichr library Virus-Host PPI P-HIPSTer 2020
Set type: human proteins that interact, or are predicted to interact, with a virus or viral protein
Resource: http://phipster.org/

Genes (26):
STAT3 CTNNB1 STAT1 HSPA4 CSNK2A1 BRCA1 SFN GRB2 BAG3 UBC YWHAG APP UBD GSK3B CDK2 YWHAZ YWHAQ EGFR MAPK1 ESR1 YWHAE MAPK3 PLS3 YWHAH SRC
YWHAB

Gene set: Molluscum contagiosum virus subtype 1 MC160L (gene: MC160L)
